# cellular response to interleukin-6 (GO:0071354)

Organism: Homo sapiens
Source: miEAA, GO Annotations indirect mature

microRNAs (206):
hsa-miR-4534, hsa-miR-302b-3p, hsa-miR-4524b-3p, hsa-miR-4505, hsa-miR-1247-3p, hsa-miR-1236-3p, hsa-miR-4786-5p, hsa-miR-6809-3p, hsa-miR-4766-3p, hsa-miR-6859-5p, hsa-miR-1285-3p, hsa-miR-4494, hsa-miR-383-3p, hsa-miR-6770-5p, hsa-miR-1248, hsa-miR-186-3p, hsa-miR-146a-5p, hsa-miR-4797-5p, hsa-miR-520h, hsa-miR-373-3p, hsa-miR-215-5p, hsa-miR-1228-3p, hsa-miR-324-5p, hsa-miR-5089-5p, hsa-miR-186-5p,
hsa-miR-372-3p, hsa-miR-29a-5p, hsa-miR-26a-5p, hsa-miR-1470, hsa-miR-6747-3p, hsa-miR-10a-5p, hsa-miR-150-5p, hsa-miR-139-5p, hsa-miR-302a-3p, hsa-miR-512-3p, hsa-miR-6868-3p, hsa-miR-6780b-5p, hsa-miR-1261, hsa-miR-4773, hsa-miR-106b-5p, hsa-miR-6849-3p, hsa-miR-3675-3p, hsa-miR-520b-3p, hsa-miR-6775-5p, hsa-miR-6787-3p, hsa-miR-619-5p, hsa-miR-3149, hsa-miR-155-5p, hsa-miR-4685-3p, hsa-miR-612,
hsa-miR-3154, hsa-miR-7151-3p, hsa-miR-16-5p, hsa-miR-515-3p, hsa-miR-26b-5p, hsa-miR-138-5p, hsa-miR-9-5p, hsa-miR-519d-3p, hsa-miR-1276, hsa-miR-7107-5p, hsa-miR-3187-5p, hsa-miR-6877-5p, hsa-miR-4314, hsa-miR-9-3p, hsa-miR-10b-5p, hsa-miR-4738-3p, hsa-miR-3178, hsa-miR-3919, hsa-miR-526b-3p, hsa-miR-20b-5p, hsa-miR-21-5p, hsa-miR-320a-3p, hsa-miR-920, hsa-miR-106a-5p, hsa-miR-6726-5p,
hsa-miR-1234-3p, hsa-miR-4271, hsa-miR-32-5p, hsa-miR-484, hsa-miR-4438, hsa-miR-4300, hsa-miR-623, hsa-miR-6500-5p, hsa-miR-6892-3p, hsa-miR-4508, hsa-miR-124-3p, hsa-miR-6512-3p, hsa-miR-5581-5p, hsa-miR-5787, hsa-miR-192-5p, hsa-miR-4284, hsa-miR-6720-5p, hsa-miR-3928-3p, hsa-miR-92a-3p, hsa-miR-3162-3p, hsa-miR-6077, hsa-miR-6781-5p, hsa-miR-3160-3p, hsa-miR-4668-3p, hsa-miR-1268a,
hsa-miR-4753-3p, hsa-miR-4667-3p, hsa-miR-17-5p, hsa-miR-15a-5p, hsa-miR-3909, hsa-miR-34a-5p, hsa-miR-146b-5p, hsa-miR-4297, hsa-miR-302c-3p, hsa-miR-199a-5p, hsa-miR-3161, hsa-miR-335-5p, hsa-miR-520g-3p, hsa-miR-3125, hsa-miR-6506-5p, hsa-miR-1237-3p, hsa-miR-4486, hsa-miR-520c-3p, hsa-miR-599, hsa-miR-4725-3p, hsa-miR-508-3p, hsa-let-7a-5p, hsa-miR-5006-3p, hsa-miR-5189-5p, hsa-miR-6867-3p,
hsa-miR-4731-5p, hsa-miR-591, hsa-miR-302e, hsa-miR-6736-3p, hsa-miR-520e-3p, hsa-miR-3652, hsa-miR-877-5p, hsa-miR-339-3p, hsa-miR-8082, hsa-miR-583, hsa-miR-6821-5p, hsa-miR-5090, hsa-miR-6784-5p, hsa-miR-4311, hsa-miR-103a-2-5p, hsa-miR-1268b, hsa-miR-2276-5p, hsa-miR-4287, hsa-miR-4742-5p, hsa-miR-20a-5p, hsa-miR-27b-3p, hsa-miR-642a-5p, hsa-miR-1303, hsa-miR-6866-5p, hsa-miR-27a-3p,
hsa-miR-7-5p, hsa-miR-197-3p, hsa-miR-30e-5p, hsa-miR-96-5p, hsa-miR-664a-3p, hsa-miR-6883-3p, hsa-miR-6845-3p, hsa-miR-4695-3p, hsa-miR-6860, hsa-miR-548c-3p, hsa-miR-7113-3p, hsa-miR-6778-3p, hsa-miR-499b-5p, hsa-miR-331-3p, hsa-miR-340-3p, hsa-miR-7702, hsa-miR-4430, hsa-miR-526b-5p, hsa-miR-6852-3p, hsa-miR-4633-3p, hsa-miR-520a-3p, hsa-miR-6832-3p, hsa-miR-4436a, hsa-miR-5000-3p, hsa-miR-6874-5p,
hsa-miR-302d-3p, hsa-miR-342-3p, hsa-miR-605-5p, hsa-miR-6771-3p, hsa-miR-7515, hsa-miR-378g, hsa-miR-24-3p, hsa-miR-93-5p, hsa-miR-211-5p, hsa-miR-5589-5p, hsa-miR-2110, hsa-miR-4755-5p, hsa-miR-5591-5p, hsa-miR-630, hsa-miR-520d-3p, hsa-miR-496, hsa-miR-627-3p, hsa-miR-6842-3p, hsa-miR-4684-5p, hsa-miR-25-3p, hsa-miR-7977, hsa-miR-3916, hsa-miR-642b-5p, hsa-miR-647, hsa-miR-3134,
hsa-miR-4293, hsa-miR-4469, hsa-miR-6827-3p, hsa-miR-204-5p, hsa-miR-1224-3p, hsa-miR-6504-3p
